# Microglossia

Organism: Homo sapiens
Source: Enrichr library DisGeNET
Set type: genes associated with a disease
Resource: https://www.disgenet.org

Genes (10):
- RBBP8 (RB binding protein 8, endonuclease)
- PRRX1 (paired related homeobox 1)
- TRIM37 (tripartite motif containing 37)
- COL7A1 (collagen type VII alpha 1 chain)
- PTDSS1 (phosphatidylserine synthase 1)
- TBX15 (T-box transcription factor 15)
- DHCR7 (7-dehydrocholesterol reductase)
- ECM1 (extracellular matrix protein 1)
- LMNB2 (lamin B2)
- OTX2 (orthodenticle homeobox 2)
